Curated Gene Ontology annotations of one organism
Evidence codes: ISS sequence or structural similarity

host cell cytoplasm (cellular component, GO:0030430)
- PA (Protein PA-X): located in, ISS

host cell nucleus (cellular component, GO:0042025)
- PA: located in, ISS

Organism: Influenza A virus (A/mallard/New York/6750/1978(H2N2))
